# polarized epithelial cell differentiation

Organism: Bos taurus
Source: Gene Ontology annotations
Aspect: biological process
Evidence codes: IEA electronic annotation

The process in which a relatively unspecialized cell acquires specialized features of a polarized epithelial cell. The polarized epithelial cell can be any of the cells within an epithelium where the epithelial sheet is oriented with respect to the planar axis.

Genes annotated directly (2):
- SCRIB (scribble planar cell polarity protein): involved in, IEA
- ZDHHC7 (zinc finger DHHC-type palmitoyltransferase 7): involved in, IEA

Further genes annotated to more specific terms (7):
- CDC42 (cell division cycle 42)
- MSN (moesin)
- MYO9A (myosin IXA)
- NHERF1 (NHERF family PDZ scaffold protein 1)
- RHOA (ras homolog family member A)
- SH3BP1 (SH3 domain binding protein 1)
- SYNE4 (spectrin repeat containing nuclear envelope family member 4)

Identifier: GO:0030859
Parent terms: is a epithelial cell differentiation; part of morphogenesis of a polarized epithelium
Child terms with annotated genes: establishment of epithelial cell apical/basal polarity (7)
